# SNX5

Organism: Homo sapiens
Source: miEAA, NPInter precursor

microRNAs (3):
- hsa-mir-181c
- hsa-mir-181d
- hsa-mir-6838
